MP:0002065 abnormal fear/anxiety-related behavior
Mus musculus, Enrichr library MGI Mammalian Phenotype 2017

Set type: genes associated with a phenotype

Genes (9):
Cacnb4, Atp1a2, Gtf2ird1, Cacna1e, Slc6a4, Ptprg, Cplx2, Hydin, Mecp2
